primary ciliary dyskinesia 10
Mus musculus, Rat Genome Database disease ontology annotations

A primary ciliary dyskinesia that is characterized by outer and inner dynein arm absence, chronic otitis media, sinusitis, recurrent pneumonia and variable occurrence of situs inversus and has material basis in homozygous mutation in the KTU gene on chromosome 14q21.

Identifier: DOID:0110612
Synonyms: CILD10; DNAAF2-RELATED CONDITION; primary ciliary dyskinesia 10, with or without situs inversus
Parent terms: is a primary ciliary dyskinesia
Evidence codes: IAGP association of genotype and phenotype; ISO sequence orthology

Genes annotated directly (1):
- Dnaaf2 (dynein, axonemal assembly factor 2): IAGP from MouseDO; ISO from CTD; ISO from OMIM; 1 more
